Gene set: Extrapulmonary bronchus_CT1_respiratory suprabasal cell
Species: Homo sapiens
Database: Harmonizome dataset HuBMAP ASCT+B Annotations
Link: http://purl.obolibrary.org/obo/CL_4033048
Set type: cell type
Association: gene-cell type associations from curated genetic association studies
Measurement: association by various assays and literature curation

Genes (11):
- NGFR (nerve growth factor receptor)
- TSPAN1 (tetraspanin 1)
- NOTCH3 (notch receptor 3)
- TP63 (tumor protein p63)
- FXYD3 (FXYD domain containing ion transport regulator 3)
- KRT19 (keratin 19)
- EPCAM (epithelial cell adhesion molecule)
- KRT5 (keratin 5)
- ELF3 (E74 like ETS transcription factor 3)
- CDH1 (cadherin 1)
- KRT4 (keratin 4)
